GO term: potassium channel activity
Species: Arabidopsis thaliana
Database: Gene Ontology annotations
Description: Enables the energy-independent facilitated diffusion of a potassium ion through a transmembrane aqueous pore or channel.
Identifier: GO:0005267
Parent terms: is a monoatomic cation channel activity; is a potassium ion transmembrane transporter activity
Child terms with annotated genes: voltage-gated potassium channel activity (23); calcium-activated potassium channel activity (1); potassium ion leak channel activity (6)
Aspect: molecular function
Evidence codes: IDA direct assay; IEA electronic annotation

Genes annotated directly (3):
- GLR1.1 (glutamate receptor 1.1): enables, IDA PMID:18625242
- KCO6 (Ca2+ activated outward rectifying K+ channel 6): enables, IDA PMID:24009357; IEA
- SPIK (Shaker pollen inward K+ channel): enables, IDA PMID:11825875

Genes annotated directly: enables, IEA (5):
- KCO3 (Ca2+ activated outward rectifying K+ channel 3)
- KCO5 (Ca2+ activated outward rectifying K+ channel 5)
- KCO1 (Outward rectifying potassium channel protein)
- KCO2 (Ca2+ activated outward rectifying K+ channel 2)
- TPK4 (Outward rectifying potassium channel protein)

Further genes annotated to more specific terms (16):
- CNGC1 (cyclic nucleotide gated channel 1)
- CNGC14 (cyclic nucleotide-gated channel 14)
- CNGC15 (cyclic nucleotide-gated channel 15)
- CNGC17 (cyclic nucleotide-gated channel 17)
- CNGC6 (cyclic nucleotide-gated channel 6)
- CNGC7 (cyclic nucleotide gated channel 7)
- CNGC9 (cyclic nucleotide gated channel 9)
- DND1 (Cyclic nucleotide-regulated ion channel family protein)
- GORK (gated outwardly-rectifying K+ channel)
- KAT1 (1)
- KAT2 (potassium channel KAT1-like protein)
- KAT3 (potassium channel protein)
- KT1
- KT2/3 (potassium transport 2/3)
- KT5 (K+ transporter 5)
- SKOR (STELAR K+ outward rectifier)
